Organism: Homo sapiens
Source: Harmonizome dataset Pathway Commons Protein-Protein Interactions
Set type: interacting protein
Association: protein-protein associations from low-throughput or high-throughput protein-protein interaction data
Measurement: association by data aggregation

Genes (2295):
TUBG1, MET, SRRT, NUFIP2, EIF5B, IGF2BP3, RBFOX2, DDX27, TXN, SAFB2, DNTTIP1, ACTN1, TIA1, BET1, CAPNS1, HLA-B, TYMS, NIPSNAP1, MRPL2, GIGYF1, HSPG2, UBE2NL, SPCS2, TUBB6, PLEC,
OSBPL8, RBM19, CTNND1, DCD, H2BC3, ACACA, NPEPPS, MRPL48, REPIN1, CUL4B, GPC6, MRPS15, DNAH1, HSD17B10, NDUFA9, HSPA4L, XRN2, SSR4, CDK5, DNAJC9, ISG20L2, CLNS1A, ESYT2, PYCR3, TPM4,
SERBP1, SPATS2L, NEK9, H2BC12, RAB3GAP2, PPP3CB, NAPG, MED4, VTA1, DDX50, STAT2, MTFMT, UBE2L3, CHCHD3, GEMIN4, PDCD7, HSPA5, SEC23A, RAB8B, POLR3E, DDX47, PUS7L, NOP56, HBG2, SRRM1,
CHMP4B, TP53, UGDH, EIF1AX, MRPS11, TMEM214, NONO, EIF3E, POLD1, DHX29, SUPT5H, APOBEC3C, SCYL2, UBE2O, ARL2, HS2ST1, DNAJB11, CKAP5, ZYX, FLG2, SRSF11, ENO2, ITSN2, ACAA1, BROX,
YTHDF1, FDFT1, H3-3A, TRA2A, NDUFA5, AKAP1, H2BC17, TGM2, FKBP5, NELFE, CWC27, MRPS5, PABPC4, POLDIP2, GPRC5A, EIF4H, MRPL18, MRPL19, GPATCH4, MRPL43, SF3B5, QPCT, PGAM5, APC2, PRPF8,
SNRPC, PRPF3, CHORDC1, STT3A, DTD1, SURF4, XPO1, SRI, TP53BP1, KRT76, DOK7, BAG2, PHGDH, SRSF5, DDX20, PABPC3, CCT5, IK, MYO18A, UBE3C, PACS1, RO60, ASF1A, GABARAPL2, LSM3,
CLASP1, CDK3, YWHAH, APTX, CNDP2, SMURF2, CELF2, LMNA, TOP2A, NUP155, ARHGEF1, PRPF19, CANX, SEC61A1, NEDD8, TUBA1B, MPP1, ESR2, PHB1, NEK6, EPRS1, PELP1, RAB39A, SF3B4, DSC2,
MRPL37, EEF1A1P5, NCAPD3, GOLGB1, VPS4A, EPS15L1, PSMD11, EXOSC8, LCK, SIK2, SLC25A21, STX4, MYL6, LARP1B, KHSRP, AFDN, DCPH1, EED, PARN, NOP58, ANXA2, POT1, CBL, ZC3H14, TECR,
MEMO1, DNAJB1, UTP3, ACAD11, PAICS, CDK1, MTHFD2, IFI16, CDKN2AIP, TUBGCP3, SDC3, MYH9, ADRM1, DHX8, SFXN1, HSD17B4, CLN6, PRPF4, DHX37, DHX57, RPL15, SLC25A5, RAB7A, SLC25A4, ANAPC10,
DYNC1LI2, IGKV1-5, HIP1, MRPL1, FNIP1, PABPC5, TCP1, AKR1C1, PUM3, MRPS27, EEF1D, LLGL1, ARHGEF6, PIM1, TCERG1, PRMT1, TIMM23, RBM10, ANXA6, SERPINB4, NUP214, DHX36, MYL12B, RAB1A, TKT,
DIMT1, RPS20, CAMK1D, RARS2, ZNF787, FSCN1, RRP1, U2AF1, STK3, NRIP1, AP2M1, RPL36A, GSK3A, HPRT1, SEC22B, EIF5A2, GOLGA7, RPS6, SCO2, PRDX2, LSM2, YIPF1, XPOT, CCNT1, PRPS2,
HDAC6, YWHAG, KLB, DDX54, MRPS26, IDH2, SNRPD2, PATL1, CTSD, PCK2, GRPEL1, BCAP31, TRMT112, KRT75, RTCA, BICD1, RAC1, FBL, PREPL, MLEC, PLK1, NOMO2, TNRC6B, TPR, NUDT21,
ANXA7, PSMB4, RANBP2, NBR1, MICOS13, VDAC2, ZW10, EIF2S1, HNRNPH3, CUL2, PKP1, PSMB1, PRKDC, UCK2, COPE, AP1G1, RPL30, ACTR1B, IDS, PKM, CDK4, PPP2R5C, FERMT2, METTL1, MCF2L,
PRDX6, ATP1A2, YWHAE, TRIM24, MARK1, FBXO22, TBC1D2B, IFIH1, CAVIN1, NME1, SF3A2, SMC2, DDX21, HMGB3, SSRP1, RPUSD2, EPPK1, CPSF3, CSTF2, API5, PTGES3, MELK, MCCC1, CYFIP1, AP3B1,
EIF3F, ZFR, DES, DHX15, NOC2L, TERF2, PDIA3, WDR36, LAD1, AARD, RPL10, H2AC1, ARF6, NAP1L1, PSMA5, SF1, HSD17B8, HMGA1, AZI2, SDAD1, TMED9, RAB11FIP5, IPO7, MAT2A, RPL7L1,
KRT33B, NXF1, MLF2, EPDR1, DHX16, HNRNPK, PIN1, CBR3, S100A16, H2BC1, CCDC85C, NUSAP1, EPB41, ABCC1, MKI67, ZCCHC8, RPS13, TBKBP1, CCT4, LSM6, STK33, ARID3B, NTPCR, TSR1, NDUFA2,
SMC4, SLC39A7, POLR1D, FKBP8, C19orf53, TFB2M, IGKC, PSMD6, LARP1, NIF3L1, RPS4X, ANKRD30B, RPL7, GM2A, GNL3, GADD45A, CHUK, CNN1, CHCHD2P9, FLYWCH1, MRPS22, DLD, SLC2A1, RBMX, EIF2S3,
SERPINE1, SRRM2, POLR2C, SRP9, RHBDD2, EIF4G3, ARAP1, TSLIG2, XRCC5, YME1L1, RPL18A, MED24, CCT6A, SRSF6, MIF, GOLGA3, PDCD10, SMARCC2, DDB2, RBM47, LSM14B, PKP3, MSH3, ACLY, IGHA1,
LYAR, SLC25A22, PYCR2, CSTB, PIK3R4, TOMM22, DDRGK1, H2AC25, STRAP, GART, MAPK14, SNRNP40, CAT, SRSF9, HDAC1, RAB11B, ALDH18A1, RPL35A, CDC42, MACROH2A1, NHP2, MED23, RPL5, MYO3B, H1-0,
NELFCD, ALDH9A1, SLTM, PSMD12, ERH, TJP1, CCDC88C, RPL11, HSP90AA1, MRPL13, CTCF, STIP1, PLOD3, RPS3, HNRNPH2, EIF3H, HARS2, AUH, UBR4, SUPV3L1, BACH1, DDX55, KRT10, HIP1R, CDK2AP1,
SNRPA, KRT17, CDC73, EIF3L, DECR2, PYCR1, FLG, KCNH2, POLR2E, CAVIN3, NCOR1, RAD50, NSRP1, ATP5F1D, RPL23, INPPL1, YES1, PHF3, UPF1, SDF4, SMU1, KRT6C, TRMT61B, UTRN, ALDH3A2,
ACTN3, ANK2, SARS1, HSP90B1, ENO1, TIAL1, CYCS, PDLIM5, UBL4A, MYL1, EIF4G2, GUCY2F, GAK, CS, BMP2K, GSTO1, AHSA1, LEO1, RPS6KA3, BCLAF1, KRT1, TAGLN2, CWF19L1, SNRNP35, AKR7A2,
MYBBP1A, DGKE, TMED10, LIN7C, EXOSC9, EIF2S2, NCOA7, ABL1, GSN, ADD3, PCBP2, TSLIG3C, MARS1, FBXO6, CHERP, H1-5, ATP2A2, DNMT1, KRT6A, NME2, DNM2, PSMA3, KPNB1, AARS1, SAR1A,
MPHOSPH10, EIF5, BRIX1, TK1, CNOT1, TBL2, ZC3HAV1L, UHRF1, MTHFD1L, ASCC2, UTP23, CCT3, KPNA2, GRSF1, RPS8, ABCD3, CPT1A, GSTP1, HSPA1B, ARPC2, ADAMTSL4, DHX30, KRT15, VASP, VCL,
PRKCI, ERLIN2, ESS2, RFC3, SLC1A3, PUF60, CUL3, BYSL, VPS26A, MBD3, RPLP0, PYM1, KRT78, NECAP2, SDF2L1, MRPS21, KRT18, COPB2, TAF15, ASPH, SET, NAP1L4, DARS1, SFPQ, CAP1,
RBM14, RPS19BP1, CRYZ, CLPB, CDC42EP1, SCRIB, FAR1, SERPINB12, H2AC6, TDRD5, RPL18, PRKCA, DCXR, LSM14A, TPM1, TNK2, DYNLL1, CPSF1, PSPC1, MRPL12, PSME3, CGN, S100A11, MRPS23, RPL22,
HSD17B12, ZC3H15, HCFC1, TMC1, EPB41L1, NEDD4, CCAR1, PAIP2, LUC7L, RALYL, MCM2, BOP1, QARS, CDH1, CEP55, PGRMC1, COA6, EGFR, LYPLAL1, CCDC86, KRR1, GPI, CEP57, TGM1, ARRB2,
SMN2, DPF2, FIS1, SEPTIN11, DNAJA4, FUS, CLPP, HMGB1, DST, HOXC8, MPP2, SEC23B, LRRC59, CDK2, TMEM109, UBA5, MRPS17, MRPS28, PPL, KRT73, PEG3, DDX39A, RBMXL2, HK1, NSUN2,
GDF15, SLC16A1, PNPLA6, NUP188, ANP32A, RPL21, ARR3, FYTTD1, MYH10, EIF6, WDFY3, IQGAP1, YARS2, CLIC2, U2AF2, RBM12, PRPF6, EXOSC6, UTP18, LSG1, RPL38, STBD1, MARCKS, LANCL1, RPUSD3,
H2AC21, AZU1, NUDT16, POTEF, BANF1, RPP38, SERPINB2, TUBB3, RAMAC, PRKAG1, GNL2, SHMT2, MRPL23, ARPC5L, RPS18, CWC15, RPS4Y1, CNN3, HADHA, EIF3M, GABARAPL1, TIMMDC1, SPI1, HNF4A, SLC3A2,
RPL4, GNAI2, DDX17, CHTF18, ATP1A1, COPB1, STAT5B, DDX1, GNB1, STAU1, NAPA, SEC31B, KDELR2, ALYREF, RSU1, ZC3H4, LMNB1, UBE2D1, HNRNPD, AP2S1, BMS1, YWHAZ, KATNAL2, S100A8, ANAPC5,
TFRC, MAGT1, EPN1, HCFC2, SMARCA4, VARS2, MAPK1, NDUFB4, KIF2C, POLD2, SLK, NIP7, MCM3, PIGK, HNRNPA0, CHAF1A, TCEANC2, USP19, H3C15, GTF2E2, PPP6C, FLNA, DLGAP4, ETF1, CAD,
KIF2A, MTA2, AHNAK, CDIPT, POLR1G, GTPBP10, PRPF31, CPNE1, MRPL15, PCNA, PEG10, TPI1, PSIP1, RAN, RPS23, NELFA, EEF1G, PDCD6, DECR1, AGBL1, ATP5ME, RBBP6, SIN3A, BUD23, EIF4E,
ACTG2, POTEKP, H2BC13, GTF3C6, PTK2B, HUWE1, LLGL2, MRPS34, SEPTIN2, POFUT2, MRPL16, GTF3C4, KRT24, POLB, RPS15A, GANAB, HDAC2, DAB2, MVP, CALD1, RAB33B, CKB, YARS1, MRPL27, VAPA,
FTSJ3, SREK1, DDX46, UBC, HMGA2, PSMD4, RECQL, TIMM50, PCCB, RPL6, PSMB3, RPS3A, PIK3R2, ILF3, ZRANB2, FAF2, SLC27A2, KRT31, TOMM34, PSMC2, GTF3C2, LARP4, COPS5, TRIM56, PKN2,
MCM4, NAA10, HSDL2, PBRM1, CBS, RPS28, RPS6KA6, STON2, RPL26L1, RARS1, HEXIM1, NEFM, KRT4, BRD8, TFPI, TOMM70, KRT9, POLR1C, GEMIN5, PRP4K, SYMPK, LETM2, ANXA4, HNRNPDL, ARFGEF2,
TUBB2B, MRPL41, BPIFC, HACD3, SMC1A, DRAP1, SEC61B, POLG2, OXSR1, MRPL40, ASF1B, SSR1, GATAD2A, SNRPE, HBE1, HSPD1, GP1BB, RPL13A, MIDEAS, CHD3, ILF2, PRH2, PRDX1, TRIM29, MRPL45,
MRPS14, POLRMT, IMMT, NOP10, TMEM33, TUBA1C, ZNFX1, LGALS1, MAP4, GYS1, SLC7A5, NOA1, PPP2R2B, RPS21, SIPA1L2, AGRN, MRPS18C, LCP1, STXBP3, SRPRA, OGDH, WDR6, THOC1, HSPA4, LBR,
NOC3L, EIF2A, SPIN1, EIF2AK4, RPL13AP3, DKC1, LUC7L2, KRT35, CNP, PSMG2, PPP1R10, RBM27, GLRX3, PSMA4, EIF3I, HNRNPUL2, CSNK2A1, EBNA1BP2, LSM4, TNPO1, KYAT3, PAN2, ACO2, OTUB1, TBK1,
KRI1, SIPA1, PPP6R3, GOT1, AIMP2, POLR3D, SNX3, EIF3C, PNN, ITGB1, SF3A3, DBR1, DBN1, RPL19, DGKZ, CELF1, TUBB4B, CDSN, CSTF1, RPS19, NCLN, TFAM, RANGAP1, RPL29, RPS26,
ACTBL2, PRKAB1, PUS1, G3BP1, ZCCHC3, ATG4B, EIF4A1, GNB2, AGL, TSLIG3A, SSB, H2BC12L, NCOA3, IARS1, H2AC14, DLX4, SMC3, COL1A1, ATXN10, TARS1, HNRNPA1, MRPS18B, MED1, GRB2, MICU2,
CAMSAP3, KRT7, HNRNPR, HKDC1, TDP1, GCDH, NACA, CALR, SNRPD3, H2BC21, SYCP2, PNKP, GTF2B, THOC2, COBLL1, MSH2, MAP1B, ATP5F1B, PPIH, TTC4, VSIG8, THUMPD1, MRPL22, MRPS7, PDIA6,
EMG1, AGO2, KANK2, MYLK2, PDIA4, HNRNPH1, FBXL13, OLA1, DICER1, NFKB1, ACTA1, MYL12A, SMCHD1, ATG7, SLC25A3, VPS45, BCKDHA, EEF1B2, PROSER2, PRRC2A, EIF3D, TLN1, RPL27A, CIRBP, UBD,
H2BC15, H1-3, LRRC15, CFAP410, G6PD, ARL8B, AZGP1, COLGALT1, PSMA1, UBE2N, USP10, EHHADH, FASTKD2, KHDRBS1, GNAI3, NUP133, RNH1, GVINP1, ECPAS, SMAP2, LONP1, ACTG1, SUB1, LGALS3BP, UBE2S,
SLC25A11, CEP76, RMDN3, CKAP4, DHCR24, COQ8A, YTHDF3, POLG, SNCA, DNAJC10, PPM1B, ARHGEF2, ARPC3, PKN1, EZR, AP3D1, S100A10, POLDIP3, HMMR, EEF1A1, POLR2I, TRIM45, FKBP1A, CRCP, SIK3,
SMARCB1, RNASE3, SOX15, LSM12, RAB10, HK2, HSPA8, LUC7L3, RPS29, RRBP1, MDN1, PCCA, APOBEC3B, RPTN, TOR1AIP1, USP15, DDX18, TFCP2, CYP4Z2P, YKT6, SNRPG, NKTR, EXOSC10, PPP5C, ACTR2,
ACTL6A, TRIM28, SEC31A, EPS15, HOXA9, DNAAF4, YBEY, A1CF, SAG, NAT1, PGAM2, TIMM13, ERP44, CAPZA2, GTF3C5, F7, CNBP, PIP, RPS15, PA2G4, MTREX, GABARAP, MSX1, AGO1, ACTB,
ALG1, MSANTD4, MRPS2, SRPK1, KRT13, BCAS2, NOP9, DDX6, EIF4B, LRBA, ATG3, RAB35, ANXA1, SRP14, PRRC2C, RPL13, PPA1, NUDC, SUMO2, VCAM1, RNMT, PRKACA, CLIC5, ACAD9, NOB1,
PTRH1, CCT8, LRRC1, CUL1, CFL1, TPM3, PPIL4, PSMA7, CNN2, NARS2, GAPDH, AP2A2, RBM4, KRT19, ATP5MG, FOXK1, MAIP1, SNRPB2, DUT, POLR3F, PRDX4, TALDO1, UFL1, MRM1, MAPK8,
CCT7, GNB3, CCT2, LAMA5, PAIP1, SSBP1, TSN, NELFB, MAD2L1, MRPL20, TNIK, AHCY, PCBP3, H2AC12, AGFG1, SLC25A6, NDUFS3, RPL28, SRSF7, ESYT1, ACTN4, TOPBP1, TMED2, CSTF3, NOP2,
RRS1, RPP30, MRPL38, H1-1, SPCS3, HNRNPLL, FLNC, PRKAA1, ALB, CAPZA1, ATIC, PPID, RER1, DGAT2L7P, RIBC2, PRPF38B, ACTC1, NCBP1, CDC37L1, MYO1B, NIPSNAP2, ZNF326, MPG, POP5, CUL5,
RBM17, AKAP8, CLASP2, ZC3HAV1, HMGB2, PDAP1, H1-4, ATP6V1B2, CPSF7, RBMS1, RPL7A, NBPF8, GLA, COPRS, SPRR1B, RPSA, DBT, AAK1, HNRNPCL1, DSP, RNASEH1, PRKAG2, FXR2, ATP5PD, TRIM21,
RFC4, GRB7, ASNS, FARSB, IKBKE, PPP2R2D, CALCOCO2, CPSF2, H4C6, DNAJC7, KRT5, PWP1, NUDT1, HNRNPL, PFKFB3, MRTO4, CCDC124, FKBP4, ITGB4, CLCF1, SLC25A13, NOM1, PPM1A, KRT16, CTTN,
LRPPRC, ATP5PO, MED14, ARF5, PFKP, FUBP1, TUBA3C, FUBP3, CTNNB1, NOP53, IGF2R, PFKL, SND1, TEX10, ABT1, EIF3G, PPP2R5E, ILK, SLC25A1, PCBD1, MYO1C, DIS3L2, ARCN1, NDUFS1, POU2F1,
TRAPPC3, GSK3B, SART1, FLCN, POLR3A, DNAJA1, GSPT1, SEC24B, POP4, HSPBP1, PNP, RANBP6, HSPA9, IPO5, RUVBL2, MSH6, POLR2D, ALDOC, PRKCZ, MGMT, U2SURP, SDHB, RACK1, HAX1, HARS1,
PHF5A, LAMB2, VPS35, UBL5, RAP2B, KRT8, SF3A1, DDX56, NUP50, RPL3L, NUP210, RPL32, SLFN5, GALE, GMPS, FER, DSC1, PECR, EXOSC4, ELOC, MCM5, GPC4, RUVBL1, DDX41, MTDH,
ALDH8A1, COX6C, GDI2, STAT3, TENM3, KRT14, PSMB6, MNDA, ACADM, RAC3, SERPINB3, ACP1, EFTUD2, EML4, PSMD13, HEY1, LIN7A, PXN, PABPN1, COL8A1, DDX3Y, KIDINS220, POLR1F, DPM1, LGALS7B,
TAB1, MAP7D2, PEBP1, CALM1, RBM28, AURKB, CDC23, CDC5L, CYB5R3, KLF16, DIS3, KRT2, KRT6B, H2BC9, NQO2, TUBA4A, RAB23, DNM1L, PLOD1, SLX9, SCAP, PLS3, PSMA6, PDHB, COL17A1,
CACYBP, SEC24C, MTA1, CHTOP, HNRNPUL1, STK4, MBNL1, NHERF1, NOL7, KARS1, AQR, POLR2A, RPL10L, POLR3B, ETFA, TOP3A, HYOU1, CGGBP1, RPA2, NUAK1, SMAP1, DPY30, NAT10, SUPT16H, FTO,
PSMD2, SYK, CDC16, H2AJ, FHOD1, PPP1CC, NFATC2IP, RPS14, INPP4B, PSMC1, RCN2, ACTA2, NUP107, BUB3, LENG1, UBAP2L, IRS4, PDF, EXOSC5, CHCHD2, RPN2, GTF2E1, ST13, H2AC4, GFAP,
H2AC13, RRP12, LLPH, RAP2C, DDOST, PSMB5, STK10, RBM42, LZTR1, HSPE1, PRKCB, PARP2, RBBP7, GTSE1, TUBB2A, H3C2, OPA1, SPCS1, DDX24, ZC2HC1A, ATP6V1G2, RPL37A, DDX28, APEX1, DYNC1LI1,
TSLIG3B, RPL24, GNL3L, SKA3, EXOSC1, DAZAP1, EXOSC7, PES1, FANCI, PABPC1, WDR77, RPL35, WDR62, TNPO2, WDR26, HSPA1L, CCDC106, DHX38, MRPL53, LAMTOR3, CD2AP, RPS16, SOX9, HNRNPF, LGMN,
MED17, SEC24A, CAPN1, PRKCD, CLTCL1, RPL27, MYO1D, SGPL1, H2BC14, ATAD3B, ACSL5, SENP3, RPS12, DSG4, PFN1, GRWD1, MARK4, RBM26, CTSG, DYNC1H1, PRMT5, GIPC1, SFN, PDPK1, MAGED2,
ACOT8, MORF4L2, MCM6, CTPS1, UBA52, NUP93, ALDH1B1, PTBP1, SNRPD1, TOGARAM1, ZMAT5, DYNC2H1, ELF1, PNO1, IER3IP1, GTPBP4, SLC1A5, FLOT2, DDR1, SSR3, IGHG1, AGK, BAG6, PAFAH1B2, CEPT1,
LIMA1, CLTA, ANKFY1, TCOF1, PRKAR2A, SNRPF, WBP2, ACTR1A, SYNCRIP, SEPTIN9, GEMIN2, MOB1A, TUT4, RPS6KA4, GYG1, SNAP29, PFN2, KEAP1, EPB41L2, PSMC4, SRSF2, EDC4, NDUFV2, LAS1L, GLUD1,
SPIN3, MCCC2, FIP1L1, RPS2, PLRG1, RPL14, VARS1, LYZ, PSMD3, PHB2, AP2B1, H2BC7, CDK13, XRCC6, CSNK1A1L, HNRNPA2B1, HAT1, JUP, ABCF1, ITGAV, GAR1, PSMC6, PPP1R12A, RBBP4, CSTA,
RDX, NOP14, RPS4Y2, SDCBP, ESRP2, DRG1, XRCC1, MARCKSL1, MRPS35, C18orf32, NMT1, GTF2I, PUS7, H2AX, PPP1CA, TRIM33, DNAJC13, IDI1, DDX42, H2AC7, RPS27L, NDUFA8, TRMT6, RFC1, SLC7A6,
XPA, GUF1, EIF4A2, MDM2, SRSF3, MATR3, LIG3, NARS1, CRKL, POLR2H, POP1, AP1G2, UBB, HNRNPC, KRT3, ELAVL1, ASH2L, SPTLC1, HPSE, EMD, SPTAN1, SRPRB, ARID3A, CORO1C, NUP160,
CYFIP2, RASAL3, RPN1, MSH5, DIAPH1, KCNAB1, CSDE1, RPS25, WDR45B, SEC11A, QKI, VTN, P4HB, H1-2, SPR, RPL10A, DSG1, COA5, PSMD1, ATAD3A, HNRNPM, LRRK2, VPS28, COXFA4, AKAP9,
BUD31, PPP2R1A, MRPS31, BZW2, MCM7, MSN, NAA15, ALKBH5, FCF1, ARHGEF4, DNAJA2, CTNNA1, PTPN23, CHMP2A, TMX1, PYGB, ACAT1, PPIG, ZNF768, VDAC1, HOXC9, HIGD1A, ARHGAP1, POLR2B, HNRNPA3,
WASF2, RSL1D1, TRAP1, SNAP23, WDR18, NFAT5, EWSR1, PBXIP1, HEBP2, HBA2, TRIP11, ERCC4, LYPLA2, LAGE3, CHLSN, YWHAB, RCC2, RPLP1, TUBA8, H2AZ2, RAB15, TRAFD1, DHRS2, MRPS12, TFG,
FN1, RAVER1, AP2A1, GLMN, PGD, RAC2, PKLR, BAG4, MRPL49, RBM39, RXRB, H2BC26, FAU, KRT80, ATP5F1C, ERI1, TNK1, PRC1, SMTN, SERPINB13, RBM34, PSMC5, RPL8, KCNAB2, ATXN2L,
TUFM, GPKOW, PRKAB2, MARK3, DR1, PCM1, DDX39B, RPL34, H2BC5, TUBB1, ZNF510, CENPV, SPTBN1, MOGS, EIF4A3, PUM1, IMPDH2, SMARCAL1, THAP11, ABAT, TTLL12, PSMD5, IGF2BP1, SUPT4H1, EIF5A,
COPG2, HNF1A, ME2, RPL23A, RPS27, PPP2CA, EEA1, PRKAA2, CTSA, LARP4B, ESR1, RPL36, EIF3A, TMEM160, YTHDC2, MRPL44, RANBP1, FASN, ARF1, EPB41L5, PTPN11, NUP205, GSTK1, COPA, SYNE1,
HBG1, RBM43, G3BP2, EIF3K, NSMAF, PSMG1, EIF3B, MAP4K4, RPS11, HEATR4, TJP2, DYNLL2, ANP32B, PARP1, DDB1, RPS5, PDXK, FMR1, CWF19L2, UBE2D2, AIFM1, ASB2, TRMT61A, THBS1, CMAS,
TIMM44, PYGL, SRSF4, VIM, UNC80, STOM, PDHA1, TOX4, ALDH2, POTEE, PRPF39, NUCLEOLIN, ADD1, NOC4L, HSPA6, WASF1, EIF4G1, PTRH2, CUL4A, RPS24, IQGAP3, LIN28B, GMPPA, TMOD3, SAR1B,
VDAC3, NSUN4, ACOT9, TMOD4, CLTC, HSPH1, H2AC19, RBM3, APOB, RCC1, RBM15, PLCD3, MBL2, BCL7C, PRXL2A, RPA3, FLOT1, RPL31, SRM, MED12, PTBP3, RAP1B, UTP14A, ESF1, MRPL11,
MARK2, YBX1, SEC16A, PATZ1, SNRNP70, RPA1, KCTD12, TANK, CMSS1, TUBA1A, CALML5, GOLGA4, RCBTB1, TARS2, KTN1, IMP3, NQO1, SQSTM1, CAND1, RAB5C, ULK3, RFC5, CBX3, CYP2C8, OSGEP,
PIP4K2A, ANKRD17, SLC25A19, FERMT3, SIRT7, MED30, MOV10, POLR1B, HELLS, MED27, THRAP3, DHX9, COPG1, MPO, LDHAL6A, TF, BLVRB, CMYA5, ERLIN1, MMS19, PTCD3, GARS1, DYNC1I2, PTGS2, ATP5MK,
GTPBP1, PIAS1, PPIA, IGHM, MAP1S, MRE11, PSMB2, DLAT, H2AC20, HIKESHI, CSE1L, WDR1, WDR11, SACK1H, CHD4, PCBP1, CDK7, MAZ, EIF2AK2, NSDHL, GTF3C1, LRRC47, PSMD9, RABAC1, ZNF638,
RBM4B, RPLP2, FAM91A1, PABPC1L, STRBP, TRMT2A, CHCHD1, CPSF6, HDLBP, FARSA, SF3B1, NUDT16L1, PPIL1, APLF, PDCD5, FLII, DPM3, SEPTIN7, DAGLB, PRPH, KRT82, RTRAF, ATG16L1, TBC1D15, HEATR1,
SPINDOC, CAMK2G, PSMC3, KRT71, SRSF1, ALKBH2, SCAF11, SATB1, PURA, MSI2, CDC37, EXOSC2, NPLOC4, HOXB9, MACF1, NAE1, POLR3C, DDX3X, ACTR3, MED8, MTPN, YTHDF2, RFC2, LDHA, PGM3,
IST1, CSNK1A1, CLPX, KYNU, SLIRP, HEBP1, RAB1B, S100A9, STMN1, HSPB1, IGHG2, CLTB, HSP90AA2P, AKAP8L, H1-10, LDHB, COX5B, ASAH1, RALY, MRPL9, RPL37, SLC25A12, TTC9C, ECH1, MED13,
DOK1, IGF2BP2, POLD3, PRDX3, CARM1, AMPD1, MED16, ARG1, SNRNP27, KIFC1, PTCD1, TTN, ATP5F1A, WDR5, MICU1, FAM120A, HDHD5, USP39, LETM1, HRNR, SNRPA1, HEXIM2, UPF2, SNRPB, HNRNPAB,
PRKCSH, CSNK2B, C8orf33, TRPV4, SUMO3, UBR5, PRKRA, POLR3H, ITGA4, CCDC59, RBM22, EEF2, CAPZB, RAD21, IPO4, WDR48, NCSTN, USP7, FXR1, ACOT13, LASP1, DDX23, DAP3, PICALM, FOXK2,
CAMKK2, ZFP91, C1QBP, FARP1, POF1B, MYL4, COMT, XAB2, MTHFD1, LARS1, ITGA5, KBTBD6, RPRD1A, HSCB, ALDOA, INTS3, RNF2, ACOX1, RAE1, ASCC3, ATG2A, CAPRIN1, MME, METTL16, ISY1,
AIMP1, IRGQ, MRPS6, RPL17, MAGED1, SMARCC1, PGK1, ARL1, MRPS16, YAE1, RBM25, TRIM25, STAT1, THYN1, SF3B3, TUBB, SRSF10, H2BC18, HADHB, MDH2, FLNB, GTF3C3, MRPS9, NOP16, RTCB,
TMPO, PDCD6IP, HSP90AB1, CD4, MAPRE1, TOE1, TGM3, MRPL3, ZC3H11A, RPS10, KRT85, ABCE1, GCN1, TERF1, RPS6KA1, MZT2B, NAA38, TRA2B, TOP1, TARDBP, H2BC11, PCMT1, FGFBP1, STK38, NUMA1,
NKRF, GOLGA2, HNRNPU, SART3, RPL36AL, IDH1, TTBK2, DLST, SACK1D, LSM7, RPL26, NPM1, SCAF4, DARS2, SF3B2, KRT77, POLR1A, VCP, METTL17, SEC11C, DDX5, SNU13, TNRC6C, NME4, C1orf35,
PGM2, SERPINH1, TSR2, BOLA2, ATP5MF, LSM1, RPS17, SCN1A, EEF1E1, PIAS2, XPO5, CLIC1, YBX3, HP1BP3, PAK1IP1, SDHA, PAFAH1B3, BSG, ARRB1, MGME1, THOC6, SLC25A33, EEF1A2, RPS9, AURKA,
HR, ATP5PB, BCL2L2-PABPN1, MAP3K11, RPL12, NOLC1, PELO, AFG3L2, VAT1, AAMP, STUB1, HSPA7, SNRNP200, PSMA2, HTATSF1, RPF2, SLC25A10, RPL3, DTYMK, NUP88, YWHAQ, RNPC3, SYNGAP1, TUBB4A, ARPC4,
CNOT12, CAMK2D, SRP19, TEFM, CRYBG1, DUS3L, PI4KA, EXOSC3, SAMHD1, ARHGAP21, CORO1B, BZW1, FEN1, SMARCA5, WDR41, H3-4, PLCB3, CHM, ATF2, UBE2M

Set: RPS7
ribosomal protein S7. Ribosomes, the organelles that catalyze protein synthesis, consist of a small 40S subunit and a large 60S subunit. Together these subunits are composed of 4 RNA species and approximately 80 structurally distinct proteins. This gene encodes a ribosomal protein that is a component of the 40S subunit. The protein belongs to the S7E family of ribosomal proteins. It is located in the cytoplasm. As is typical for genes encoding ribosomal proteins, there are multiple processed pseudogenes of this gene dispersed through the genome. [provided by RefSeq, Jul 2008] (NCBI Entrez Gene Database, 6201)
Link: http://www.ncbi.nlm.nih.gov/gene/6201
